# CLL BCR CROSSLINKING UP LYMPH NODE UP

Organism: Homo sapiens
Source: SignatureDB (Staudt laboratory)

Genes (27):
- CASP3
- CCL4
- CD83
- CTLA4
- DDIT3
- DDX21
- DUSP2
- EGR1
- EGR3
- GFI1
- GNPDA1
- IRF4
- KLF10
- LILRA4
- LPL
- LY9
- NAB2
- NAMPT
- NFKBIE
- NHP2
- NR4A3
- OAS3
- PAICS
- PDGFA
- RGS10
- SLAMF7
- TXNRD1
